Organism: Bos taurus
Source: Gene Ontology annotations
Aspect: biological process
Evidence codes: IBA biological aspect of ancestor

Genes annotated directly (1):
- SLC35D1 (solute carrier family 35 member D1): involved in, IBA

Further genes annotated to more specific terms (10):
SLC35A1, SLC35A2, SLC35A3, SLC35A4, SLC35A5, SLC35B1, SLC35B4, SLC35C1, SLC35D3, SLC35H1

GO term: nucleotide-sugar transmembrane transport
The directed movement of nucleotide-sugars into, out of or within a cell, or between cells, by means of some agent such as a transporter or pore. Nucleotide-sugars are any nucleotide in which the distal phosphoric residue of a nucleoside 5'-diphosphate is in glycosidic linkage with a monosaccharide or monosaccharide derivative.
Identifier: GO:0015780
Parent terms: is a organophosphate ester transport; is a nucleobase-containing compound transport; is a transmembrane transport; is a carbohydrate derivative transport
Child terms with annotated genes: purine nucleotide-sugar transmembrane transport (1); pyrimidine nucleotide-sugar transmembrane transport (10)
